# Sphingolipid Metabolism

Organism: Rattus norvegicus
Source: PathWhiz, Enrichment Map gene sets
Note: members projected from human orthologs

Genes (12):
- Ugcg (UDP-glucose ceramide glucosyltransferase)
- Cerk (ceramide kinase)
- Sphk2 (sphingosine kinase 2)
- Gla (galactosidase, alpha)
- Sptlc2 (serine palmitoyltransferase, long chain base subunit 2)
- Sptlc1 (serine palmitoyltransferase, long chain base subunit 1)
- Sdr16c5 (short chain dehydrogenase/reductase family 16C, member 5)
- Samd8 (sterile alpha motif domain containing 8)
- Acer2 (alkaline ceramidase 2)
- Ugt8 (UDP glycosyltransferase 8)
- B4galt2 (beta-1,4-galactosyltransferase 2)
- Degs2 (delta(4)-desaturase, sphingolipid 2)

Identifier: PW088482
